# MP_ABNORMAL_NEURONAL_STEM_CELL_PHYSIOLOGY

Organism: Mus musculus
Source: MSigDB 2026.2.Mm, Mammalian Phenotype Ontology

any functional anomaly of an undifferentiated cell that originates from the neuroectoderm and has the capacity both to perpetually self-renew without differentiating and to generate multiple types of lineage-restricted progenitors

Members (16):
- Col1a1 (collagen, type I, alpha 1)
- Dnmt1 (DNA methyltransferase 1)
- Ecrg4 (ECRG4 augurin precursor)
- Eid1 (EP300 interacting inhibitor of differentiation 1)
- Fut9 (fucosyltransferase 9)
- Gm30731
- Igf2bp1 (insulin-like growth factor 2 mRNA binding protein 1)
- Mettl14 (methyltransferase 14, N6-adenosine-methyltransferase subunit)
- Mir582 (microRNA 582)
- Ptprt (protein tyrosine phosphatase receptor type T)
- Septin14 (septin 14)
- Supt16 (SPT16, facilitates chromatin remodeling subunit)
- Thoc2 (THO complex 2)
- Trim71 (tripartite motif-containing 71)
- Vcp (valosin containing protein)
- Zfp521 (zinc finger protein 521)

Exact source: MP:0012204
